# negative regulation of dendritic cell apoptotic process (GO:2000669)

Organism: Homo sapiens
Source: miEAA, GO Annotations indirect mature

microRNAs (66):
- hsa-let-7a-5p
- hsa-miR-1-3p
- hsa-miR-1-5p
- hsa-miR-10a-5p
- hsa-miR-10b-5p
- hsa-miR-122-5p
- hsa-miR-1228-3p
- hsa-miR-124-3p
- hsa-miR-1252-3p
- hsa-miR-126-3p
- hsa-miR-126-5p
- hsa-miR-1285-5p
- hsa-miR-1304-3p
- hsa-miR-137-3p
- hsa-miR-143-3p
- hsa-miR-146a-5p
- hsa-miR-148b-3p
- hsa-miR-155-5p
- hsa-miR-190a-3p
- hsa-miR-199a-5p
- hsa-miR-21-5p
- hsa-miR-221-3p
- hsa-miR-23a-3p
- hsa-miR-31-5p
- hsa-miR-3163
- hsa-miR-329-3p
- hsa-miR-335-3p
- hsa-miR-335-5p
- hsa-miR-339-5p
- hsa-miR-34a-5p
- hsa-miR-34c-5p
- hsa-miR-362-3p
- hsa-miR-3662
- hsa-miR-3691-3p
- hsa-miR-375-3p
- hsa-miR-377-3p
- hsa-miR-3941
- hsa-miR-4257
- hsa-miR-4421
- hsa-miR-448
- hsa-miR-454-3p
- hsa-miR-4684-5p
- hsa-miR-4708-5p
- hsa-miR-4770
- hsa-miR-4775
- hsa-miR-4789-3p
- hsa-miR-4789-5p
- hsa-miR-5008-5p
- hsa-miR-5011-5p
- hsa-miR-548c-3p
- hsa-miR-5699-3p
- hsa-miR-5699-5p
- hsa-miR-593-3p
- hsa-miR-603
- hsa-miR-6072
- hsa-miR-6088
- hsa-miR-6732-3p
- hsa-miR-6765-3p
- hsa-miR-6818-3p
- hsa-miR-6847-5p
- hsa-miR-6891-3p
- hsa-miR-6895-3p
- hsa-miR-7152-3p
- hsa-miR-8485
- hsa-miR-874-5p
- hsa-miR-9-5p
